# FLI1 21867929 ChIP-Seq CD8 Mouse

Organism: Mus musculus
Source: Enrichr library ChEA 2022
Set type: target genes near binding peaks of a transcription factor in ChIP experiments
Resource: https://maayanlab.cloud/chea3/

Genes (1426):
Ankrd22, Snapc2, Fgd2, Chst12, Slc13a5, Lce1e, Ppp6c, Sdhaf2, Dennd1a, Plk1, Csta1, Itgb4, Sh3gl2, Spata9, Rab1b, Foxd3, Tbx2, Vhl, Cstl1, Clcf1, C1galt1, Homer1, Hsd17b3, Ncf4, Plekha8,
Muc4, Zscan18, Oprk1, Pik3ip1, Slc48a1, Lsg1, Cnbp, Atn1, Gulp1, Hmgxb3, Fbxo4, Pdpk1, Sec14l2, Tmem209, Rasgrp2, Hoxd9, Nans, Raver2, Gpaa1, Hpgd, Lgals1, Ms4a5, Ficd, Ulk3, Dzip1l,
Nhp2, Echdc2, Daxx, Lrriq4, Lypd3, Scoc, Pigl, Jmy, Arid1a, Sptlc1, Hdgfl1, Aggf1, Atic, Tcp11, Alcam, B3gnt3, Nfasc, Cldn19, Ablim3, S100a11, Dpp9, Enpp4, Ap3m1, P4hb, Slc34a3,
Cdc42bpg, Pde9a, Celsr2, Adat3, Pigc, Usp32, Rpl6, Ubp1, Enpp2, Midn, Lgals9, Sstr5, Camsap1, Ankrd13d, Psd3, Pim2, Armcx6, Tmc8, Xpo1, Cimip2b, Sfpq, Zdhhc2, Phf12, Sfmbt1, Dnajb5,
Lig4, Otop1, Cpsf4l, Cnot10, Tspo, Slc9a6, Col6a2, Clic4, Eppk1, Znhit3, Baiap2, Slc38a1, Dgka, Jmjd4, Ccdc158, Alg12, Slc35f4, Atg4d, Clrn2, Ddit4l, Lpar3, Taf1d, Eif3m, Atp6v0a2, St3gal1,
Arhgap32, Mrps12, Edem3, Wdr74, Tppp, Iffo2, Tgm2, Rhog, Ptms, Fam89a, Bbs10, Cimap1d, Ubap2, Fcamr, Pigx, Hivep2, Poln, Aldh8a1, Il11, Disp2, Pcgf2, Abhd3, Psmd2, Celf5, Dtx2,
Mtor, Il7r, Numa1, Tmem88, Rtf1, Ajap1, Got1, Mef2b, Krt74, Timm13, Cd5, Capn1, Fbxl15, Vsx2, Spag7, Drc2, Mcl1, Wfdc13, Rtp1, Sbf1, Ap2b1, Mrps33, Utp23, Chst10, Ddhd2,
Snd1, Capsl, Rab11a, Qprt, Sema4f, Agpat5, Serpinf1, Rab4a, Zbtb24, Adad1, Rnasel, Lrrc36, Cnot3, Arl16, Gbx2, Actr1b, Tatdn2, Ypel5, Fancl, Cfhr1, Fgf5, Cd28, Med24, Urm1, Enho,
Bcl9l, Gtf3a, Avpi1, Pdia4, Vash2, Dkk4, Sack1e, Acsl6, Foxred2, Tex11, Myo1g, Slc4a8, Mgmt, Bdh1, Setd6, Yif1a, CLCA4, Wdr82, Sln, Tnnc2, Pcdh10, Tom1l1, Zer1, Cnr2, Pnlip,
Cntf, Dbh, Cbl, Slc18a2, Plekha7, Zhx1, Sgk3, Rad21, Pigq, Cxcr6, Mtx2, Npffr1, Tob2, Opn3, Tdp1, Rps6kl1, Sox17, B3gnt2, Btn1a1, Cops7a, Prmt6, Ppib, Ints5, Slc7a1, Lrit1,
Klk9, Rab28, Pbx1, Pla2g10, Sh2d2a, Ndufb7, Prlh, Sco2, Rgs9bp, Slc38a7, Dyrk1b, Gp9, Grhl3, Slc30a7, Lmx1b, Cga, Nkiras1, Rarg, Per1, Ptpn4, Aftph, Dntt, Chd7, Mcrs1, Cops2,
L1td1, Zfp14, P4ha2, Pus7l, Ces1g, Tspan7, Entpd2, Ucp1, Epsti1, Taf9b, Ckb, Tmem151a, Pomgnt1, Sdk1, Fut8, Cav1, Pgam1, Gtf2h1, Dhrs4, Ccnd2, Smarcd3, Xdh, Ptpro, Sfn, Thoc5,
Cpe, Tnip3, Eif3f, Ranbp3, Stat6, Fez2, Fstl3, Bmpr2, Ciz1, Aatf, Mal2, Lhx1, Txn2, Myg1, Stk10, Prss2, C1qbp, Tmem176a, Fcgrt, Myc, Abcb8, Nod2, Ehbp1l1, Tmem115, Tomm20,
Brdt, Timm23, Gnb1, Ido1, Hebp2, Ints8, Smyd5, Dmkn, Socs3, Kif18b, Fkbpl, Slc2a6, Apod, Drc12, Atxn7l2, Tns1, B9d1, Gdi2, Syp, Chpt1, Setd7, Gimap7, Eftud2, Rft1, Gas7,
Itih5, Rptor, Ccdc42, Gabra5, Esd, Drc4, Pygm, Cnrip1, Tpd52l1, Rbm12, Fau, Kcns2, Bbs1, Aif1l, Tanc1, Mrps5, Dennd4a, Sall1, Krtap7-1, Actr6, Rbbp9, Asns, Git1, Ctse, Cnpy3,
Prmt5, Aifm3, Sf3a1, Tmc6, Cacna1h, Nlrp12, Tbk1, Klrk1, Exd2, Crnkl1, Fmc1, Proca1, Gas2l2, Pkdcc, Recql4, Unc5b, Stau1, Trim38, Mrm1, Tspan1, Shkbp1, Cpt1b, St3gal4, Spaca5, Mpp7,
Catsperb, Tm2d3, Atp6v0e2, Map4k2, Insr, Rgs2, Dkk3, Snrpd1, Fat3, Med26, Abcc5, Zp3, Sgsm2, Ninj1, Acss1, Nf2, Phyhip, Lct, Tagap, Pak3, Fam167a, Spmip8, Fbn1, Ccdc74a, Timm8b,
Slain2, Mogs, Bahd1, Polr2k, Uba3, Anapc4, Entpd1, Cimap1c, Nhlrc2, Prpsap1, Myom1, Calml3, Pdgfc, Zeb1, Aspscr1, Nfyb, Ms4a10, Lgals8, Aldh3b1, Smurf2, Tet1, Poldip2, F13a1, Loxhd1, Bsx,
Kcns3, Tsen2, Ncor2, Ankrd23, Pmaip1, Cdc42ep1, Foxo4, Asphd2, Itprip, Tmem182, Ggct, Tlcd2, Dixdc1, Erp27, Anks3, Plin3, Spint4, Dpp6, Pfkfb3, Dna2, Inpp5j, Ribc2, Tmem107, Dpf2, Cep164,
Gfra2, Slc25a32, Mllt10, Sertad3, Ak1, Kcnk4, Lad1, Trex2, Jmjd1c, Evx1, Sack1g, Ankrd54, Ggps1, Mr1, Rbp1, Adamts4, Ctbs, Bloc1s1, Phldb2, Reps2, Inpp5b, Acsl5, Dynll1, Hspb2, Robo3,
Lats2, Usf1, Rhoj, Ttc21b, Spg7, Cd48, Fubp1, Slc28a2, Gpbar1, Tgs1, Rmnd5b, Mki67, Rybp, Gjd2, Wscd2, Gpr176, Rarres1, Tmem19, Cdc25a, Prkce, Rhot2, Srpk1, Evi2a, Nbas, Chmp2b,
Lag3, Erbb3, Hsdl2, Gtpbp1, Rab3gap2, Sec61b, Crb3, Raph1, Itgb5, Tatdn1, Tle2, Tbc1d23, Samd14, B3gat3, Tmem70, Tbcc, Rnf125, Tmem106a, Tnfsf8, Gria4, Nlrp14, Casp2, Chrnb4, Acap1, Fgfbp3,
Itgb1, Sir2l1, Chuk, Ghrh, Sertad2, Zbtb2, Fmo2, Slco5a1, Ext1, Mis12, Kcnq5, Gem, Timm44, Ak3, Exoc6, Rab33a, Ythdf1, Kcnh1, Arpc1a, Ddr1, Slc5a1, Celsr1, Prkar1b, Tlr4, Ppp3cc,
Ebf4, Ighmbp2, Etaa1, Cs, Pcbp2, Tpo, Pdgfrl, Insig1, Secisbp2, Trim21, Atrnl1, Tor2a, Ercc6l, Col1a1, Otc, Ipmk, Ttc9b, Dmrtc1b, Cpne9, Lce1d, Adamts7, Mthfd1, Grm1, Iqgap3, Cib2,
Prrg4, Prrg2, Vgll4, Casd1, Rmnd1, Zfp41, Cort, Rnf26, Kbtbd3, Spesp1, Traf4, Ypel4, Lmln, Sec62, Plin5, Ifrd1, Btn2a2, Cmbl, Rpl34, Baiap3, Poldip3, Eya2, Eif3g, Mrps31, Rbp7,
Rnf215, Fam78b, Abo, Cnih4, Prss23, Lif, Hipk4, Krt4, Slc25a10, Thumpd3, Lrrc25, Higd2a, Nwd1, Aacs, Evi2b, Gchfr, Ykt6, Asb8, Scarb2, Hnf4g, Usp36, Iqub, Clpp, Rnasek, Pmf1,
Trim33, Ubxn10, Avil, Tor3a, Anapc11, Zdbf2, Ddx47, Unk, Oma1, Nkap, Dnajc27, Lhx5, Coro1b, Fnip2, Baz2b, Ovca2, Spns1, Eif6, Gpx3, Stat1, Fbxo2, Wasl, Plxnb2, Cox7b, Hmg20b,
Auh, Srf, Aldh18a1, Cpxm1, Dpt, Mppe1, Adar, Paics, Gan, Evi5, Man2a1, Rpl37, Smg1, Baz1b, Ak5, Slfn5, Map3k14, Rdh13, Cideb, Upk2, Zxdc, Tmem129, Pm20d1, Arhgef10l, Bcl11b,
Dnm1, Ctsb, Cd8a, Tm9sf1, Mprip, Slc16a4, Rtn4rl1, Dbr1, Zdhhc22, Clasp1, Ntsr2, Ccng2, Psd2, Ttc17, Cacna1s, Lat2, Tmem215, Bub3, F2rl3, Ubxn1, Mrpl22, Arf6, Ndst1, Fmn1, Tmem101,
Trim54, Cfdp1, Shc2, Pabpc1l, Nfkbiz, Ccdc62, Sp2, Cd3e, Lrrc19, Cplx4, Gpt, Ucn, Gdf7, Nfatc1, Hspb9, Cyp2r1, Gdf2, Tcf7, Mtm1, Eml4, Tsfm, Tigd3, Bik, Adipoq, Chmp1b,
Dmbx1, Lrtm1, Parl, Saxo6, Dtl, Csn1s1, Tnxb, Alg6, Tex9, Ptpn14, Kdm6b, Trip6, Rpl10a, Hadha, Rfxank, Odc1, Pla2g6, Sdf2, Adamtsl5, C1qtnf3, Csnk1d, Itm2c, Tyr, Dnajc16, Thra,
Tcirg1, Neurod1, Gja8, Ankrd48, Bop1, Cfd, Kctd12, Hgsnat, Mtdh, Mga, Mdp1, Rraga, Agxt2, Cdon, Atf4, Lcn6, Hipk1, Fblim1, Adcy1, Rprm, Msh6, Il2ra, Secisbp2l, Acsf3, Ephb2,
Setbp1, Nap1l1, Ccdc150, Arid3b, Smpd2, Nt5m, Zc3hav1l, Fam76b, Cd226, Zfhx2, Nacad, Parp16, Prkch, Plekhf2, Nek3, Eid3, Mapk1ip1l, Ep300, Prpf40b, Arl2bp, Ankrd10, Zap70, Has2, Otp, Slc25a26,
Rab11b, Mrps10, Alas2, Ifit1, Gtf2h2, Bcan, Lcp2, Fam47c, Ubb, Parp14, Nrbf2, Ccl5, Caprin2, Bphl, Ccdc110, Pars2, Tle3, Etv5, Cdh4, Racgap1, Cpne5, Fancd2, Carf, Nme4, Rin2,
Gfra4, Cnih2, Popdc1, Kcnj4, Fancg, Mmp11, Nek8, Slc26a3, Sypl2, Snph, Bcl2l10, Gfra3, Gxylt1, Ece2, Ugp2, Ndufc2, Dclre1c, Tbc1d21, Cnp, Tifa, Tbx15, Adcy6, Zpbp2, Nup210l, Trnau1ap,
Capg, Pdlim5, Igsf9b, Tbc1d2, Dars2, Wasf2, Eif4g2, Aldh4a1, Cpz, Ttc38, Tmem171, Nbl1, Hspa1b, Crygb, Amt, Sel1l3, Kctd14, Rap2c, Tmem42, Snx30, Ubl3, Dmc1, Cab39, Mrs2, Fbxo25,
Paqr7, Cpap, Id3, Afap1l2, Vezt, Cadm2, Dnajc15, Frrs1, Serpinb8, Pde1b, Adam2, Kcnn3, Tmed4, Clps, Fbxo9, Neb, Tmem65, Tmc7, Zfand1, Otos, Rcl1, Cdh18, Dusp1, Zfand3, Magea8,
Ube2v1, Luc7l, Gcsh, Map2k6, Nudt4, Rpl18a, Slc30a6, Krtcap3, Slc25a16, Gzmb, Hook2, Snx3, Akap1, Zdhhc5, Frmd8, Ythdf2, Stat2, Glcci1, Nck1, Sfi1, Cnot12, Wnt5b, Cdkn1a, Rbm17, Suv39h2,
Rhobtb3, Fdft1, Rps6ka3, Pik3c2b, Vipr1, Cytip, Tnfaip8, Arhgap12, B4galnt2, Usp40, Tax1bp1, Rin1, Rock2, Wdr18, C4b, Gpx7, Cdc50b, Myl12b, Hsd17b2, Uts2r, Patz1, Slc7a6, Epor, Trim27, Cftr,
Cish, Cxcr2, Syngr1, Coro7, Slc32a1, Adcy3, Tuba1c, Faf2, Ing1, Pik3r5, Thop1, Slc34a2, Plec, Tmed1, Copz1, Ipo8, Dnttip1, Pcdhb10, Cdh16, Sesn3, Tnp2, Dync2h1, Safb, Pxdn, Bend6,
Atp6v1d, Zbtb45, Zc3hav1, Smc5, Ntan1, Lcn12, Hspa12b, Eif3a, Pax5, Triobp, Parp3, Med22, Slc1a4, Klhl10, Creld1, Hip1, Coasy, Tsen15, Arrb2, Cpne7, Apln, Mgp, Hdac10, Npc1l1, Pde7b,
Nudt17, Fbxo15, Eif4enif1, Sema4a, Tmem71, Gzmk, Ebag9, Col5a1, Adam28, Pik3r4, Mecr, Ssh3, Hoxd10, Fmnl2, Stim2, Fam98c, Klhdc10, Kcnj10, Pkd2l2, Brsk1, Hydin, Gltpd2, Rad51ap1, Rragc, Sf3b4,
Ptov1, Dnajb7, Srebf1, Wdfy3, Ndufv1, S1pr2, Klhl23, Txnl4a, Cpsf2, Ddx46, Tox, Sstr3, Cbx8, Sprr1a, Srpx, Lactb2, Rictor, Slc27a6, Bub1b, Taok3, Ly96, Crlf1, Nes, Myh11, Anks4b,
Crls1, Hmx3, Gpx2, Trim45, Ttbk1, Inpp4b, Kdelr2, Madcam1, Iapp, Srms, Krtap1-4, Ankrd46, Col27a1, Irak1bp1, Rab6b, Cd19, Clu, Pip5kl1, Abcg2, Hacl2, Hrct1, Klhl22, Hpcal4, Btnl4, Ccnyl1,
Map3k7, Nhlrc4, Nlrp5, Supv3l1, Dek, Unc13b, Cd9, Ehf, Arhgef19, Ube2l6, Nek10, Rspo1, Kctd20, Wfikkn1, Ptpn2, Rnmt, Kctd4, Scand1, Klk8, Tagln3, Klhl38, Elavl1, Ehd1, Tyw2, Foxo3,
Eny2, Tug1, Mios, Ypel2, En1, Gtf3c2, Imp3, Nr4a2, Sema7a, Rgma, Impdh1, Cd68, Traip, Best1, Aasdhppt, C1d, Hepacam2, Foxr1, Nek6, Pex7, Atp1b2, Wif1, Rtn4r, Spata13, Rnf14,
Foxc2, Cep72, Prss36, Dab2ip, Tmem38a, Slc4a9, Hnf1b, Smc6, Rrp12, Mrps2, Pgd, Sik3, Ascc2, Apba3, Aff3, Rhpn1, Sltm, Slc37a1, Pitpnm1, Tm7sf2, Pdp1, CES2, Hlcs, Fcho1, Hoxa6,
Ube2b, Vim, Sh3glb2, Aebp2, Spry1, Hsp90ab1, Clrn1, Sf1, Gstk1, Dennd2a, Gpd1l, Eif2b5, Mkrn2, Prph2, Osbpl3, Tex2, Aadat, Tbc1d8b, Cbx5, Rbm28, Rwdd2b, Tcea2, Kifc3, Syt12, Tbc1d1,
Rhoq, Ssh1, Sema3g, Hnf1a, Ccr1, Mex3b, Ttc28, Pde3b, Fam13b, Cela1, Stk11, Npdc1, Lgals3bp, Rplp1, Pla2g7, Rad52, Foxj1, Ift57, Grap2, Ctdp1, Klf6, Brpf3, Gpcpd1, Rasip1, Ccl26,
Ednra, Src, Rhbdl3, Agpat3, Evi5l, Nr0b2, Klrd1, Ahi1, Chrne, Rundc1, Ppp1r3a, Vezf1, Psmb5, Tsc22d1, Ccdc112, Wrn, Wwc2, L3mbtl2, Pink1, Lrrc42, Itgb6, Atp6v1g2, Rab18, Bsdc1, Yy1,
Chpf, Pla2g2c, Rrm2, Cd33, Nin, Fam161b, Tmem120a, Tubgcp6, Erich1, Pth, Mdk, Musk, Map3k11, Ifit2, Cep120, Rbm19, Kbtbd11, Anxa6, Creb3l4, Phldb3, Tgm6, Adra1a, Rims2, Slfnl1, Slc29a2,
Plbd2, Nat10, Psmd6, Meis2, Nsg1, Nploc4, Dlg4, Rspry1, Gpr18, Clec12b, Rbck1, Eif2d, Srrm1, Glmn, Klf17, Ewsr1, Nol6, Sqle, Mpv17, Vcp, Rbm22, Rarres2, Malt1, Ap1s3, Osbpl8,
Sohlh1, Armcx2, Osm, Kcng4, Gna11, Thnsl2, S1pr5, Cox7b2, Cirbp, Vangl1, Pigb, Brf1, Frmd3, Psmc1, Pon2, Kif15, Ndufb8, Utp14a, Lcn10, Coq5, Cnot4, Rapgef4, Gba2, Reep6, Islr2,
SIGLEC5, Rprml, Hsd17b4, Gpc6, Limd1, Enpp6, Traf7, Lmbr1, Mff, Rhov, Ppp1r15b, Golga2, Slc25a44, Lrp12, Atmin, Ggta1, Ipcef1, Tmbim6, Col20a1, Papolg, Ssbp4, Gtsf1, Fa2h, Tpte, Sec24a,
B3galnt1, Rnf19a, Taf5, Fam20a, Ctsw, Birc6, Rsl24d1, Ldlr, Rell2, Sys1, Pnpo, Dcps, Mtmr4, Ccnd3, Tex101, Pnpt1, Rwdd3, Runx2, Calu, Gimap8, Heca, Cfl1, Gp5, Ywhae, Satb2,
Prkaca, Hspb8, Kcnf1, Endog, Nbea, Anapc13, Grwd1, Abcc8, Tipin, Cela2a, Raet1e, Prdm4, Acox3, Acadvl, Il10, Polr3c, Tectb, Nucleolin, Slc20a2, Rimklb, C1qtnf1, Cntn3, Ptprk, Cd72, Akap10,
Lgr6, Olfml2b, Cpeb4, Cd40lg, Cdh8, Dock5, Dusp6, Erbb2, Lonrf2, Hk3, Rnf214, Dpys, Wbp1, Pld6, Add2, Lce1b, Sun3, Eif1ad, Mlst8, Asb13, Dhx16, Tnfaip1, Pole2, Degs1, Pdgfa,
Glis1

Study: PMID:21867929
